# N-acetylgalactosamine 4-sulfate 6-O-sulfotransferase activity

Organism: Canis lupus familiaris
Source: Gene Ontology annotations
Aspect: molecular function
Evidence codes: IEA electronic annotation

Catalysis of the reactions: n 3'-phosphoadenylyl sulfate + chondroitin 4'-sulfate = n adenosine 3',5'-bisphosphate + chondroitin 4',6'-bissulfate + n H+, and n 3'-phosphoadenylyl sulfate + dermatan 4'-sulfate = n adenosine 3',5'-bisphosphate + dermatan 4',6'-bissulfate + n H+.

Genes annotated directly (1):
- CHST11 (carbohydrate sulfotransferase 11): enables, IEA

Identifier: GO:0050659
Parent terms: is a sulfotransferase activity
